microRNA set: GO0033613 activating transcription factor binding
Species: Mus musculus
Database: miEAA, miRWalk GO mature

microRNAs (25):
- mmu-mir-10a
- mmu-miR-10a-5p
- mmu-miR-124-3p
- mmu-mir-132
- mmu-miR-132-3p
- mmu-miR-133a-3p
- mmu-miR-135b-5p
- mmu-miR-140-5p
- mmu-miR-15a-5p
- mmu-miR-17-5p
- mmu-miR-18a-5p
- mmu-miR-1a-3p
- mmu-miR-206-3p
- mmu-miR-223-3p
- mmu-miR-24-3p
- mmu-miR-26a-5p
- mmu-miR-27a-3p
- mmu-miR-27b-3p
- mmu-miR-29b-3p
- mmu-miR-324-3p
- mmu-miR-340-5p
- mmu-miR-363-3p
- mmu-miR-425-5p
- mmu-miR-455-3p
- mmu-miR-9-5p
